# Cowpox virus CPXV018 protein (gene: CPXV018 CDS)

Organism: Homo sapiens
Source: Enrichr library Virus-Host PPI P-HIPSTer 2020
Set type: human proteins that interact, or are predicted to interact, with a virus or viral protein
Resource: http://phipster.org/

Genes (17):
- STAT1 (signal transducer and activator of transcription 1)
- YWHAB (tyrosine 3-monooxygenase/tryptophan 5-monooxygenase activation protein beta)
- STAT3 (signal transducer and activator of transcription 3)
- GRB2 (growth factor receptor bound protein 2)
- KLRK1 (killer cell lectin like receptor K1)
- B2M (beta-2-microglobulin)
- ATM (ATM serine/threonine kinase)
- YWHAE (tyrosine 3-monooxygenase/tryptophan 5-monooxygenase activation protein epsilon)
- YWHAH (tyrosine 3-monooxygenase/tryptophan 5-monooxygenase activation protein eta)
- BRCA1 (BRCA1 DNA repair associated)
- YWHAQ (tyrosine 3-monooxygenase/tryptophan 5-monooxygenase activation protein theta)
- YWHAG (tyrosine 3-monooxygenase/tryptophan 5-monooxygenase activation protein gamma)
- ARHGEF4 (Rho guanine nucleotide exchange factor 4)
- EP300 (EP300 lysine acetyltransferase)
- SRC (SRC proto-oncogene, non-receptor tyrosine kinase)
- YWHAZ (tyrosine 3-monooxygenase/tryptophan 5-monooxygenase activation protein zeta)
- SFN (stratifin)
